Gene set: Xylosyltransferase Activity (GO:0042285)
Species: Homo sapiens
Database: Enrichr library GO Molecular Function 2026
Set type: genes annotated to a Gene Ontology molecular function
Resource: http://www.geneontology.org/

Genes (9):
- POGLUT1 (protein O-glucosyltransferase 1)
- GXYLT1 (glucoside xylosyltransferase 1)
- POGLUT2 (protein O-glucosyltransferase 2)
- UGT3A2 (UDP glycosyltransferase family 3 member A2)
- GXYLT2 (glucoside xylosyltransferase 2)
- LARGE2 (LARGE xylosyl- and glucuronyltransferase 2)
- XXYLT1 (xyloside xylosyltransferase 1)
- POGLUT3 (protein O-glucosyltransferase 3)
- LARGE1 (LARGE xylosyl- and glucuronyltransferase 1)
